Organism: Drosophila melanogaster
Source: Gene Ontology annotations
Aspect: cellular component
Evidence codes: ISS sequence or structural similarity

Genes annotated directly (3):
- CG1544 (uncharacterized protein): part of, ISS
- CG5214 (uncharacterized protein): part of, ISS
- Dld: part of, ISS

GO term: oxoadipate dehydrogenase complex
A multi-enzyme complex that catalyzes the oxidative decarboxylation of 2-oxoadipate to glutaryl-CoA, thereby acting in the final step of lysine and tryptophan catabolism in mitochondria. The complex comprises multiple copies of three enzymes referred to as E1, E2 and E3: 2-oxoadipate dehydrogenase (E1), dihydrolipoamide S-glutaryltransferase (E2) and dihydrolipoamide dehydrogenase (E3).
Identifier: GO:0160167
Synonyms: OADHC
Parent terms: is a alpha-ketoacid dehydrogenase complex; is a transferase complex
